Organism: Homo sapiens
Source: ChEA3 tissue library, lung
Content: genes co-expressed with the factor in samples of this tissue

Co-expressed genes (300):
ZNF382, ZSCAN5A, GSTO2, ZSCAN12, TMEM192, MPLKIP, LYRM7, TMEM266, ATP5PD, ZNF587, NPHP1, ZNF814, MMS22L, ANKRD30B, GPR137C, TSPAN10, USE1, NOX5, NDUFAF5, RPL7L1, TMEM78, GREB1, C17orf75, SEC22A, ZNF234,
RPP40, TCF23, ZNF8, ZNF788P, PGPEP1, RP11-240B13.2, TYRO3, ZNF835, CHAF1B, CFAP68, WDR12, ZNF69, TMEM138, C5orf63, RP11-551L14.4, SLC28A2, LRRC49, PIGP, NKAP, XKR5, TMEM130, LRRD1, SLC15A1, DEMA1, ZNF785,
DNAL1, DACT3, PCDHGB8P, BEND6, YIPF4, ZNF277, HEMK1, ZNF93, SLC24A4, LSM5, HOOK2, KIN, PRDX2, MSANTD1, ST8SIA1, NOS2P3, XPNPEP3, TIMM8A, EFCAB12, ZFP14, WDR31, ZNF714, SLC67A1-AS, RP11-15J10.8, ZNF667,
BEX2, ZNF329, NUGGC, ICA1L, CCDC90B, KLHL7, ZNF556, ZNF772, S1PR3, PCDHGA1, ZNF419, MTO1, C5AR2, ZNF491, ZNF557, HINFP, GTF2IRD2, FLRT2, ZNF320, TRAPPC5, SATB2, ZFR2, PPIAP21, RP11-646D13.1, NKAPD1,
MRPS24, ZNF562, ZNF426, ZNF480, OCIAD2, ANKRD62, FAAP24, PIK3C3, ZNF383, HLCS, DDX25, UQCRQ, YAE1, CATSPER2, SCLY, ZNF85, ZNF713, METTL8, CA5A, HDIP1, C3orf70, OSBPL10, OLA1P3, ZNF665, XAGE1A,
PGA3, MRPL42, ZNF415, UQCC3, ELOC, H4C11, AKIP1, RNFT2, RP11-345J4.5, FAM221A, RP11-208G20.2, MTPAP, ZNF568, POLR1F, ZNF445, GJC1, COXFA4, ZNF252P, PCDHGA6, MRPL16, LYRM4, KCNV1, RP11-231P20.6, TRIM73, LETM2,
PEX26, LIPG, CH17-13I23.3, RPLP0P2, BRIX1, NDUFC2, MOK, PDCD6, TRMT5, RP11-229P13.2, AC111200.2, TMEM68, DBP, ZNF549, H2AC12, AS3MT, STRC, TSPAN6, XAGE1B, NME7, TRUB2, CMSS1, TCEANC2, TPD52L1, KIAA0586,
PSPHP1, SFXN2, RABEPK, C9orf85, SLC1A6, MT-CYB, AC024592.12, NDUFA13, WDR97, CDH9, H4C2, ADIRF, ARGFX, MRPS17P1, RP11-749H20.3, OPRD1, SCN11A, ZNF284, NALCN, PTCH2, RPL7P13, FRRS1L, LHFPL5, TAF8, BEX3,
SLC7A14, TUBD1, ZNF638, H2AC7, ZNF850, PTS, TMEM255B, RP11-391L3.5, CDC5L, CHRNB4, SPIB, SLC5A5, TMEM120B, DNAI4, ATP5MJ, E2F3P2, NOP16, CD163L1, SLC29A4, NDUFB9, ZNF781, ZNF347, TCEAL9, VPS50, RPL18A,
NDUFS7, TVP23A, CTD-2206N4.4, RP13-444K19.1, SCRG1, PANK1, SIAE, ZNF19, H4C9, EFCAB6, GABPB2, PSPN, ETFB, NOS1, SHF, CYP27C1, SERPINA10, AC105339.1, CEP43, MAS1, CNGB1, PCDHB11, DAND5, KIF6, TXNL1,
PYGO1, U91328.2, BLTP3A, ZNF844, H2BC3, HSD17B2, PSMB1, RP11-355O1.7, TEDDM1, ASB18, NPFFR1, ZNF3, PLEKHJ1, MRPL3, NMNAT1, AC007040.11, SLFN12, PGBD4, CTD-2554C21.2, POMP, BLCAP, RP11-270C12.3, TH, OAZ3, CCL16,
VPS53, FAM151B, POLR1G, ZNF133, ZNF551, A1BG, HNRNPA3P4, INTS10, ANKS4B, H4C1, PAAF1, ZNF765, ZNF90P3, RPL7P47, TCF7L1, MRPL15, MOBP, ZNF264, ZNF623, NUCKS1P1, DDX19A, FKRP, RP11-566K19.12, SELENOH, SLC25A16

Transcription factor: ZNF561 (zinc finger protein 561)
